# Abnormal Internal Carotid Artery Morphology

Organism: Homo sapiens
Source: Harmonizome dataset DisGeNET Gene-Disease Associations
Set type: disease
Association: gene-disease associations curated from genetic association studies
Measurement: genetic association by data aggregation from genome-wide association and other genetic association studies

any structural anomaly of the terminal branch of the left or right common carotid artery which supplies oxygenated blood to the brain and eyes (Mammalian Phenotype Ontology, MP_0012730)

Genes (7):
LDLRAP1, PCSK9, APOB, ABCG8, NDE1, ABCG5, LDLR

Link: https://www.disgenet.org/browser/0/1/0/C1860488
